# adenoma

Organism: Homo sapiens
Source: Enrichr library OMIM Disease
Set type: genes associated with a disease
Resource: http://www.omim.org/downloads

Genes (14):
ODC1 LHCGR TSHR MUTYH APC GNAI2 MEN1 AIP CDC73 PLAG1 HNF1A HMGA2 GNAS THRA
